Organism: Canis lupus familiaris
Source: Gene Ontology annotations
Aspect: molecular function
Evidence codes: IBA biological aspect of ancestor

Genes annotated directly: enables, IBA (8):
LOC100683045 LOC119876809 P81255 LOC100683567 LOC100686162 O97945 IFNA5 LOC611406

GO term: type I interferon receptor binding
Binding to an interferon-type I receptor, a heterodimeric complex composed of an alpha subunit (IFNAR1) and a beta subunit (IFNAR2).
Identifier: GO:0005132
Synonyms: interferon-alpha/beta receptor binding
Parent terms: is a cytokine receptor binding; is a protein-containing complex binding
